Organism: Homo sapiens
Source: Enrichr library Rummagene transcription factors
Set type: gene sets mined from supplementary tables of open-access papers
Resource: https://rummagene.com/

Genes (13):
- ATRX (ATRX chromatin remodeler)
- BAZ1B (bromodomain adjacent to zinc finger domain 1B)
- BRD8 (bromodomain containing 8)
- CARM1 (coactivator associated arginine methyltransferase 1)
- CBX3 (chromobox 3)
- CBX5 (chromobox 5)
- CBX8 (chromobox 8)
- CHD4 (chromodomain helicase DNA binding protein 4)
- CORO2A (coronin 2A)
- DMAP1 (DNA methyltransferase 1 associated protein 1)
- DNMT3A (DNA methyltransferase 3 alpha)
- EP300 (EP300 lysine acetyltransferase)
- HCFC1 (host cell factor C1)

Gene set: PMC8097097-Table 1.docx-0-EpiDBase MYCN MS-IP MYCN
Study: PMC8097097
